Organism: Homo sapiens
Source: Harmonizome dataset GO Biological Process Annotations
Set type: biological process
Association: gene-biological process associations from curated gene annotations
Measurement: association by literature curation

Genes (31):
CCNH, CDK7, CMTR1, CMTR2, ERCC2, ERCC3, GTF2F1, GTF2F2, GTF2H1, GTF2H3, GTF2H4, MNAT1, NCBP1, NCBP2, POLR2A, POLR2B, POLR2C, POLR2D, POLR2E, POLR2F, POLR2G, POLR2H, POLR2I, POLR2J, POLR2K,
POLR2L, RAMAC, RNGTT, RNMT, SUPT5H, TGS1

Set: 7-methylguanosine rna capping
The sequence of enzymatic reactions by which the 5' cap structure, an inverted 7-methylguanosine linked via a 5'-5' triphosphate bridge (m7G(5')ppp(5')X) to the first transcribed residue, is added to a nascent transcript. (Gene Ontology, GO_0009452)
Link: http://amigo.geneontology.org/amigo/term/GO:0009452
